Nephrotic Syndrome
Homo sapiens, Harmonizome dataset DisGeNET Gene-Disease Associations

Xref MGI. (Human Disease Ontology, DOID_1184)

Link: https://www.disgenet.org/browser/0/1/0/C1704321
Set type: disease
Association: gene-disease associations curated from genetic association studies
Measurement: genetic association by data aggregation from genome-wide association and other genetic association studies

Genes (119):
ABCB1, ACE, ACE2, ACTN4, ALB, ANKFY1, ANLN, APOE, APOL1, ARHGAP24, ARHGDIA, AXDND1, BRAF, C17orf67, C5AR1, CABIN1, CCN2, CD247, CD2AP, CD80, CMIP, COL4A3, COQ2, COQ8B, CRB2,
DDN, DGKE, EDN1, EDNRA, EGF, EMP2, ESPN, EZR, F5, FCGR2A, FCGR3A, FCGR3B, FGF23, FOXP3, GAPVD1, GATA3, GCA, GSTT1, HAVCR1, HLA-DQA1, HLA-DRB1, HPGDS, HPX, HSP90AA1, IGF1,
IL13, IL17A, IL18, IL1B, IL4, IL6, INF2, INS, KANK2, KRT20, KRT31, LAMB2, LGALSL, LPA, MAF, MAGI2, MIF, MS4A1, MSN, MTHFR, MYO1E, NAGLU, NBAS, NES, NPHS1,
NPHS2, NR1I2, NR3C1, NUP107, NUP133, NUP160, NUP205, NUP37, NUP85, NUP93, OGA, PAX2, PDLIM2, PDPN, PHB2, PLCE1, PLG, POMC, PON1, PTPRO, RBM45, REN, SCGB1A1, SCN7A, SERPINA1,
SGPL1, SOD2, SOST, SPP1, STAT3, STAT6, TBC1D8B, TBC1D9, TLR3, TLR4, TNF, TPT1, TRIM25, TRPC6, UCHL1, VEGFA, VIM, WT1, XPO5
